GO term: positive regulation of low-density lipoprotein particle clearance
Species: Mus musculus
Database: Gene Ontology annotations
Description: Any process that activates or increases the frequency, rate or extent of low-density lipoprotein particle clearance.
Identifier: GO:1905581
Synonyms: positive regulation of LDL clearance; up regulation of LDL clearance; up regulation of low-density lipoprotein particle clearance; up-regulation of LDL clearance; up-regulation of low-density lipoprotein particle clearance; upregulation of LDL clearance
Parent terms: is a positive regulation of lipoprotein particle clearance; is a regulation of low-density lipoprotein particle clearance
Regulates: positively regulates low-density lipoprotein particle clearance
Aspect: biological process
Evidence codes: IEA electronic annotation; IMP mutant phenotype; ISO sequence orthology

Genes annotated directly (4):
- Anxa2 (annexin A2): involved in, IMP (occurs in adrenal gland; part of positive regulation of receptor recycling; part of negative regulation of low-density lipoprotein particle receptor catabolic process; has input low-density lipoprotein particle; part of positive regulation of receptor-mediated endocytosis involved in cholesterol transport) PMID:22848640; IEA
- Hnrnpk (heterogeneous nuclear ribonucleoprotein K): acts upstream of, ISO
- Ldlrap1 (low density lipoprotein receptor adaptor protein 1): involved in, IEA; ISO
- Trem2 (triggering receptor expressed on myeloid cells 2): involved in, IMP PMID:31257031

Complexes and other annotated entities (1):
- ANXA2-PCSK9 complex: involved in, IMP (occurs in adrenal gland; part of positive regulation of receptor recycling; part of negative regulation of low-density lipoprotein particle receptor catabolic process; has input low-density lipoprotein particle; part of positive regulation of receptor-mediated endocytosis involved in cholesterol transport) PMID:22848640
